Golgi to plasma membrane transport (GO:0006893)
Caenorhabditis elegans, WormEnrichr library GO Biological Process 2018

Set type: genes annotated to a Gene Ontology biological process

Genes (14):
sec-3 T03F1.12 sec-10 sec-8 Y54E10BR.2 C31E10.6 sec-15 nsf-1 phaf-1 arf-5 Y47G6A.18 C16A11.2 arf-1 C31E10.5
